Organism: Homo sapiens
Source: Alliance of Genome Resources disease annotations
Evidence codes: IAGP association of genotype and phenotype

Associated genes (1):
- SLC24A4 (solute carrier family 24 member 4): implicated, IAGP

Disease: amelogenesis imperfecta hypomaturation type 2A5
An amelogenesis imperfecta that has material basis in homozygous mutation in the SLC24A4 gene on chromosome 14q32.
Identifier: DOID:0110063
Synonyms: AI2A5; amelogenesis imperfecta, hypomaturation type, IIA5; amelogenesis imperfecta type IIA5; SLC24A4-RELATED DISORDER
Parent terms: is a autosomal recessive disease; is a Amelogenesis Imperfecta Hypomaturation Type
